Organism: Homo sapiens
Source: Harmonizome dataset DISEASES Text-mining Gene-Disease Association Evidence Scores
Set type: disease
Association: gene-disease associations from automated text-mining of biomedical literature
Measurement: association by text-mining

Genes (38):
- MIP (major intrinsic protein of lens fiber)
- XPNPEP1 (X-prolyl aminopeptidase 1)
- SORD (sorbitol dehydrogenase)
- AKR1B1 (aldo-keto reductase family 1 member B)
- CRYAA (crystallin alpha A)
- NIN (ninein)
- GJA8 (gap junction protein alpha 8)
- CRYBB2 (crystallin beta B2)
- SLC25A20 (solute carrier family 25 member 20)
- PDLIM1 (PDZ and LIM domain 1)
- CAT (catalase)
- GALK1 (galactokinase 1)
- SOD2 (superoxide dismutase 2)
- SLC7A11 (solute carrier family 7 member 11)
- PRDX6 (peroxiredoxin 6)
- WIPF2 (WAS/WASL interacting protein family member 2)
- CRYGS (crystallin gamma S)
- APEH (acylaminoacyl-peptide hydrolase)
- NDP (norrin cystine knot growth factor NDP)
- CENPV (centromere protein V)
- GALT (galactose-1-phosphate uridylyltransferase)
- AMD1 (adenosylmethionine decarboxylase 1)
- GPX5 (glutathione peroxidase 5)
- GPX4 (glutathione peroxidase 4)
- GPX1 (glutathione peroxidase 1)
- DNAH8 (dynein axonemal heavy chain 8)
- EPHA2 (EPH receptor A2)
- SLC23A1 (solute carrier family 23 member 1)
- CAST (calpastatin)
- CRYAB (crystallin alpha B)
- GSTA3 (glutathione S-transferase alpha 3)
- GSTA2 (glutathione S-transferase alpha 2)
- GSTA4 (glutathione S-transferase alpha 4)
- GSTA1 (glutathione S-transferase alpha 1)
- IDO1 (indoleamine 2,3-dioxygenase 1)
- ADRB2 (adrenoceptor beta 2)
- TGFB2 (transforming growth factor beta 2)
- TNFSF13B (TNF superfamily member 13b)

Gene set: mature cataract
